late endosome membrane
Homo sapiens, miEAA, miRPathDB GO Cellular component mature

microRNAs (1):
- hsa-miR-4697-3p
